# damaged DNA binding (GO:0003684)

Organism: Caenorhabditis elegans
Source: WormEnrichr library GO Molecular Function AutoRIF
Set type: genes linked to the term through PubMed papers that mention both

Genes (18):
- exo-3 (DNA-(apurinic or apyrimidinic site) endonuclease;exodeoxyribonuclease III)
- fcd-2 (FANCD2)
- ape-1 (Apoptotic enhancer 1 protein)
- gst-4 (Glutathione S-transferase 4)
- egl-1 (Programmed cell death activator egl-1)
- cosa-1 (Cyclin N-terminal domain-containing protein)
- brc-1 (Breast cancer type 1 susceptibility protein homolog;RING-type E3 ubiquitin transferase BRCA1)
- zhp-3 (Zip homologous protein 3)
- pdr-1 (E3 ubiquitin-protein ligase parkin;RBR-type E3 ubiquitin transferase;Ubiquitin-like domain-containing protein)
- apn-1 (Apurinic-apyrimidinic endonuclease)
- lig-4 (DNA ligase IV)
- daf-16 (Forkhead box protein O)
- cep-1 (Transcription factor cep-1)
- cul-4 (Cullin-4)
- msh-5 (MutS protein homolog 5)
- fem-1 (Sex-determining protein fem-1)
- sir-2.1 (NAD-dependent protein deacetylase sir-2.1)
- skn-1 (BZIP domain-containing protein;Protein skinhead-1)
